Non-Syndromic Sensorineural Deafness
Homo sapiens, Enrichr library GeDiPNet 2023

Set type: genes associated with a disease
Resource: http://gedipnet.bicnirrh.res.in/

Genes (107):
- ABCC1 (ATP binding cassette subfamily C member 1 (ABCC1 blood group))
- ACTG1 (actin gamma 1)
- ADCY1 (adenylate cyclase 1)
- ATP2B2 (ATPase plasma membrane Ca2+ transporting 2)
- BDP1 (BDP1 general transcription factor IIIB subunit)
- BSND (barttin CLCNK type accessory subunit beta)
- CABP2 (calcium binding protein 2)
- CCDC50 (coiled-coil domain containing 50)
- CD164 (CD164 molecule)
- CDC14A (cell division cycle 14A)
- CDH23 (cadherin related 23)
- CEACAM16 (CEA cell adhesion molecule 16, tectorial membrane component)
- CIB2 (calcium and integrin binding family member 2)
- CLDN14 (claudin 14)
- CLIC5 (CLIC family member 5)
- COCH (cochlin)
- COL11A2 (collagen type XI alpha 2 chain)
- CRYM (crystallin mu)
- DCDC2 (doublecortin domain containing 2)
- DIABLO (diablo IAP-binding mitochondrial protein)
- DIAPH3 (diaphanous related formin 3)
- DMXL2 (Dmx like 2)
- ELMOD3 (ELMO domain containing 3)
- EPS8 (EGFR pathway substrate 8, signaling adaptor)
- EPS8L2 (EPS8 signaling adaptor L2)
- ESPN (espin)
- ESRRB (estrogen related receptor beta)
- EYA4 (EYA transcriptional coactivator and phosphatase 4)
- GIPC3 (GIPC PDZ domain containing family member 3)
- GJA1 (gap junction protein alpha 1)
- GJB2 (gap junction protein beta 2)
- GJB3 (gap junction protein beta 3)
- GJB6 (gap junction protein beta 6)
- GPSM2 (G protein signaling modulator 2)
- GRAP (GRB2 related adaptor protein)
- GRHL2 (grainyhead like transcription factor 2)
- GRXCR1 (glutaredoxin and cysteine rich domain containing 1)
- GRXCR2 (glutaredoxin and cysteine rich domain containing 2)
- GSDME (gasdermin E)
- HGF (hepatocyte growth factor)
- HOMER2 (homer scaffold protein 2)
- ILDR1 (immunoglobulin like domain containing receptor 1)
- KARS1 (lysyl-tRNA synthetase 1)
- KCNQ4 (potassium voltage-gated channel subfamily Q member 4)
- KITLG (KIT ligand)
- LHFPL5 (LHFPL tetraspan subfamily member 5)
- LOXHD1 (lipoxygenase homology PLAT domains 1)
- LRTOMT (leucine rich transmembrane and O-methyltransferase domain containing)
- MARVELD2 (MARVEL domain containing 2)
- MCM2 (minichromosome maintenance complex component 2)
- MET (MET proto-oncogene, receptor tyrosine kinase)
- MIR96 (microRNA 96)
- MPZL2 (myelin protein zero like 2)
- MSRB3 (methionine sulfoxide reductase B3)
- MYH14 (myosin heavy chain 14)
- MYH9 (myosin heavy chain 9)
- MYO15A (myosin XVA)
- MYO1A (myosin IA)
- MYO1C (myosin IC)
- MYO3A (myosin IIIA)
- MYO6 (myosin VI)
- MYO7A (myosin VIIA)
- NARS2 (asparaginyl-tRNA synthetase 2, mitochondrial)
- OSBPL2 (oxysterol binding protein like 2)
- OTOA (otoancorin)
- OTOF (otoferlin)
- OTOG (otogelin)
- OTOGL (otogelin like)
- P2RX2 (purinergic receptor P2X 2)
- PCDH15 (protocadherin related 15)
- PDE1C (phosphodiesterase 1C)
- PJVK (pejvakin)
- PLS1 (plastin 1)
- PNPT1 (polyribonucleotide nucleotidyltransferase 1)
- POU4F3 (POU class 4 homeobox 3)
- PPIP5K2 (diphosphoinositol pentakisphosphate kinase 2)
- PTPRQ (protein tyrosine phosphatase receptor type Q)
- RDX (radixin)
- RIPOR2 (RHO family interacting cell polarization regulator 2)
- ROR1 (ROR family WNT receptor 1)
- S1PR2 (sphingosine-1-phosphate receptor 2)
- SERPINB6 (serpin family B member 6)
- SIX1 (SIX homeobox 1)
- SLC17A8 (solute carrier family 17 member 8)
- SLC26A4 (solute carrier family 26 member 4)
- SLC26A5 (solute carrier family 26 member 5)
- SLC44A4 (solute carrier family 44 member 4)
- SLITRK6 (SLIT and NTRK like family member 6)
- SSBP1 (single stranded DNA binding protein 1)
- STRC (stereocilin)
- SYNE4 (spectrin repeat containing nuclear envelope family member 4)
- TBC1D24 (TBC1 domain family member 24)
- TECTA (tectorin alpha)
- TJP2 (tight junction protein 2)
- TMC1 (transmembrane channel like 1)
- TMEM132E (transmembrane protein 132E)
- TMIE (transmembrane inner ear)
- TMPRSS3 (transmembrane serine protease 3)
- TNC (tenascin C)
- TPRN (taperin)
- TRIOBP (TRIO and F-actin binding protein)
- TRRAP (transformation/transcription domain associated protein)
- TSPEAR (thrombospondin type laminin G domain and EAR repeats)
- USH1C (USH1 protein network component harmonin)
- WBP2 (WW domain binding protein 2)
- WFS1 (wolframin ER transmembrane glycoprotein)
- WHRN (whirlin)
